positive regulation of DNA catabolic process (GO:1903626)
Mus musculus, miEAA, GO Annotations indirect mature

microRNAs (11):
mmu-miR-342-3p, mmu-miR-672-3p, mmu-miR-466f-5p, mmu-miR-669c-3p, mmu-miR-3100-3p, mmu-miR-467f, mmu-miR-377-3p, mmu-miR-704, mmu-miR-542-3p, mmu-miR-466f-3p, mmu-miR-466q
